lipid tube assembly
Sus scrofa, Gene Ontology annotations

The aggregation, arrangement and bonding together of a set of macromolecules to form a macromolecular complex that contains a tube of lipid surrounded by a protein coat involved in membrane shaping of vesicle membranes as they fuse or undergo fission.

Identifier: GO:0060988
Synonyms: lipid tubulation
Parent terms: is a protein-lipid complex assembly
Aspect: biological process
Evidence codes: IEA electronic annotation

Genes annotated directly (2):
- BIN1 (bridging integrator 1): involved in, IEA
- SNX9 (sorting nexin 9): involved in, IEA
